Interleukin-11 pathway
Homo sapiens, Enrichr library BioPlanet 2019

Set type: genes taking part in a curated pathway
Resource: https://tripod.nih.gov/bioplanet/

Genes (23):
- BCL2 (BCL2 apoptosis regulator)
- BGLAP (bone gamma-carboxyglutamate protein)
- BIRC5 (baculoviral IAP repeat containing 5)
- DUSP6 (dual specificity phosphatase 6)
- FOS (Fos proto-oncogene, AP-1 transcription factor subunit)
- HOXA6 (homeobox A6)
- IBSP (integrin binding sialoprotein)
- ICAM1 (intercellular adhesion molecule 1)
- IL11RA (interleukin 11 receptor subunit alpha)
- IL37 (interleukin 37)
- ITGA2 (integrin subunit alpha 2)
- JUN (Jun proto-oncogene, AP-1 transcription factor subunit)
- MET (MET proto-oncogene, receptor tyrosine kinase)
- MMP23B (matrix metallopeptidase 23B)
- MUC1 (mucin 1, cell surface associated)
- PDPN (podoplanin)
- RUNX2 (RUNX family transcription factor 2)
- SCG2 (secretogranin II)
- SOCS3 (suppressor of cytokine signaling 3)
- STX11 (syntaxin 11)
- TGFB1 (transforming growth factor beta 1)
- TIMP1 (TIMP metallopeptidase inhibitor 1)
- WNT5A (Wnt family member 5A)
